# Dyskinesia drug induced

Organism: Homo sapiens
Source: Enrichr library Rare Diseases GeneRIF Gene Lists
Set type: genes associated with a disease
Resource: https://www.ncbi.nlm.nih.gov/gene/about-generif

Genes (146):
- PIP4K2A (phosphatidylinositol-5-phosphate 4-kinase type 2 alpha)
- ATF6 (activating transcription factor 6)
- GSTT1 (glutathione S-transferase theta 1)
- MAOB (monoamine oxidase B)
- PRKN (parkin RBR E3 ubiquitin protein ligase)
- GABRA3 (gamma-aminobutyric acid type A receptor subunit alpha3)
- DPP6 (dipeptidyl peptidase like 6)
- PTMA (prothymosin alpha)
- HTR2A (5-hydroxytryptamine receptor 2A)
- FOSB (FosB proto-oncogene, AP-1 transcription factor subunit)
- RGS9 (regulator of G protein signaling 9)
- EGF (epidermal growth factor)
- PGP (phosphoglycolate phosphatase)
- HSPG2 (heparan sulfate proteoglycan 2)
- CYP1A1 (cytochrome P450 family 1 subfamily A member 1)
- NPY (neuropeptide Y)
- SOD2 (superoxide dismutase 2)
- CYP3A5 (cytochrome P450 family 3 subfamily A member 5)
- CACNA1A (calcium voltage-gated channel subunit alpha1 A)
- HTR3A (5-hydroxytryptamine receptor 3A)
- RPH3A (rabphilin 3A)
- TPH1 (tryptophan hydroxylase 1)
- ABAT (4-aminobutyrate aminotransferase)
- DNAJB1 (DnaJ heat shock protein family (Hsp40) member B1)
- ACE (angiotensin I converting enzyme)
- TNF (tumor necrosis factor)
- TP53 (tumor protein p53)
- PAH (phenylalanine hydroxylase)
- DRD2 (dopamine receptor D2)
- DNM1L (dynamin 1L)
- GABRR1 (gamma-aminobutyric acid type A receptor subunit rho1)
- PDE2A (phosphodiesterase 2A)
- GABRB2 (gamma-aminobutyric acid type A receptor subunit beta2)
- GSTM1 (glutathione S-transferase mu 1)
- NUB1 (negative regulator of ubiquitin like proteins 1)
- NOS3 (nitric oxide synthase 3)
- CYP2D6 (cytochrome P450 family 2 subfamily D member 6 (gene/pseudogene))
- COMT (catechol-O-methyltransferase)
- PTGS2 (prostaglandin-endoperoxide synthase 2)
- PDYN (prodynorphin)
- RGS2 (regulator of G protein signaling 2)
- PDE10A (phosphodiesterase 10A)
- CNR1 (cannabinoid receptor 1)
- DISC1 (DISC1 scaffold protein)
- GSTP1 (glutathione S-transferase pi 1)
- HTR2C (5-hydroxytryptamine receptor 2C)
- IL34 (interleukin 34)
- BDNF (brain derived neurotrophic factor)
- NFATC2 (nuclear factor of activated T cells 2)
- NR4A1 (nuclear receptor subfamily 4 group A member 1)
- ATXN2 (ataxin 2)
- MYC (MYC proto-oncogene, bHLH transcription factor)
- MTNR1A (melatonin receptor 1A)
- DCTN1 (dynactin subunit 1)
- H2AX (H2A.X variant histone)
- GSK3B (glycogen synthase kinase 3 beta)
- GRM5 (glutamate metabotropic receptor 5)
- PAWR (pro-apoptotic WT1 regulator)
- ATM (ATM serine/threonine kinase)
- MAPK14 (mitogen-activated protein kinase 14)
- CXCL13 (C-X-C motif chemokine ligand 13)
- VCP (valosin containing protein)
- ALDH9A1 (aldehyde dehydrogenase 9 family member A1)
- GCH1 (GTP cyclohydrolase 1)
- NPY2R (neuropeptide Y receptor Y2)
- GPX1 (glutathione peroxidase 1)
- ESR1 (estrogen receptor 1)
- MTNR1B (melatonin receptor 1B)
- PRLR (prolactin receptor)
- GNB3 (G protein subunit beta 3)
- HTT (huntingtin)
- HTR1B (5-hydroxytryptamine receptor 1B)
- PRL (prolactin)
- SLC2A1 (solute carrier family 2 member 1)
- OPRM1 (opioid receptor mu 1)
- DNAJB2 (DnaJ heat shock protein family (Hsp40) member B2)
- IL10 (interleukin 10)
- SLC17A8 (solute carrier family 17 member 8)
- AKT1 (AKT serine/threonine kinase 1)
- NUDT1 (nudix hydrolase 1)
- APTX (aprataxin)
- DRD4 (dopamine receptor D4)
- CREB1 (cAMP responsive element binding protein 1)
- NQO1 (NAD(P)H quinone dehydrogenase 1)
- HMGB1 (high mobility group box 1)
- IKBKB (inhibitor of nuclear factor kappa B kinase subunit beta)
- ARRB2 (arrestin beta 2)
- DARS2 (aspartyl-tRNA synthetase 2, mitochondrial)
- SORL1 (sortilin related receptor 1)
- ATXN3 (ataxin 3)
- SLC6A3 (solute carrier family 6 member 3)
- GRIN2B (glutamate ionotropic receptor NMDA type subunit 2B)
- HSPA4L (heat shock protein family A (Hsp70) member 4 like)
- NGFR (nerve growth factor receptor)
- TGM1 (transglutaminase 1)
- DRD3 (dopamine receptor D3)
- GABRG3 (gamma-aminobutyric acid type A receptor subunit gamma3)
- GABRA4 (gamma-aminobutyric acid type A receptor subunit alpha4)
- GPHN (gephyrin)
- PRKACA (protein kinase cAMP-activated catalytic subunit alpha)
- TPI1 (triosephosphate isomerase 1)
- ASNS (asparagine synthetase (glutamine-hydrolyzing))
- TGM2 (transglutaminase 2)
- HTR6 (5-hydroxytryptamine receptor 6)
- TDP1 (tyrosyl-DNA phosphodiesterase 1)
- CYP17A1 (cytochrome P450 family 17 subfamily A member 1)
- SLC6A4 (solute carrier family 6 member 4)
- RNF138 (ring finger protein 138)
- PINK1 (PTEN induced kinase 1)
- COQ5 (coenzyme Q5, methyltransferase)
- ADORA2A (adenosine A2a receptor)
- GLI2 (GLI family zinc finger 2)
- SQSTM1 (sequestosome 1)
- NOS1 (nitric oxide synthase 1)
- CLCN1 (chloride voltage-gated channel 1)
- NTRK2 (neurotrophic receptor tyrosine kinase 2)
- GFRA2 (GDNF family receptor alpha 2)
- CYP3A4 (cytochrome P450 family 3 subfamily A member 4)
- ATR (ATR checkpoint kinase)
- SGCE (sarcoglycan epsilon)
- IFNB1 (interferon beta 1)
- ANKK1 (ankyrin repeat and kinase domain containing 1)
- SNCA (synuclein alpha)
- PDE4B (phosphodiesterase 4B)
- SOD1 (superoxide dismutase 1)
- DBH (dopamine beta-hydroxylase)
- PPP1R1B (protein phosphatase 1 regulatory inhibitor subunit 1B)
- ABCB1 (ATP binding cassette subfamily B member 1)
- ADRA1A (adrenoceptor alpha 1A)
- TNFSF13B (TNF superfamily member 13b)
- SLC6A11 (solute carrier family 6 member 11)
- DDIT3 (DNA damage inducible transcript 3)
- ADRA2A (adrenoceptor alpha 2A)
- DRD1 (dopamine receptor D1)
- CACNA1C (calcium voltage-gated channel subunit alpha1 C)
- APOE (apolipoprotein E)
- LRRK2 (leucine rich repeat kinase 2)
- PRKCG (protein kinase C gamma)
- CDK5 (cyclin dependent kinase 5)
- CTNNB1 (catenin beta 1)
- MAOA (monoamine oxidase A)
- SETX (senataxin)
- ITPR3 (inositol 1,4,5-trisphosphate receptor type 3)
- NRXN1 (neurexin 1)
- MARCHF5 (membrane associated ring-CH-type finger 5)
- CYP1A2 (cytochrome P450 family 1 subfamily A member 2)
